Organism: Homo sapiens
Source: Enrichr library DSigDB
Set type: genes related to a drug: targets, kinase assay hits, perturbation signatures and literature links
Resource: http://tanlab.ucdenver.edu/DSigDB/DSigDBv1.0/

Genes (19):
ABCB1 ATXN2 BCL2 BIRC5 CDKN1A CHRM1 CHRM4 CYP3A4 CYP3A5 IDH1 IL1B KDM4A MDM2 MDM4 MITF PREPL STK33 TDP1 TP53

Set: tetrandrine CTD 00000485
